# CASD1

Organism: Homo sapiens
Source: miEAA, NPInter precursor

microRNAs (3):
hsa-mir-137, hsa-mir-448, hsa-mir-32
